Organism: Xenopus tropicalis
Source: Alliance of Genome Resources disease annotations
Evidence codes: IEA electronic annotation

Associated genes (9):
- hras (HRas proto-oncogene, GTPase): implicated via orthology, IEA based on HRAS (Hsa)
- bdnf (brain-derived neurotrophic factor): implicated via orthology, IEA based on BDNF (Hsa) | marker via orthology, IEA based on Bdnf (Rno)
- gdnf (glial cell derived neurotrophic factor): marker via orthology, IEA based on Gdnf (Rno)
- comt (catechol-O-methyltransferase): implicated via orthology, IEA based on COMT (Hsa)
- htr2a (5-hydroxytryptamine (serotonin) receptor 2A, G protein-coupled): implicated via orthology, IEA based on HTR2A (Hsa)
- LOC100135405 (uncharacterized LOC100135405): implicated via orthology, IEA based on COMT (Hsa)
- creb1 (cAMP responsive element binding protein 1): implicated via orthology, IEA based on Creb1 (Rno)
- slc6a4 (solute carrier family 6 (neurotransmitter transporter), member 4): implicated via orthology, IEA based on SLC6A4 (Hsa)
- comt.2 (catechol-O-methyltransferase gene 2): implicated via orthology, IEA based on COMT (Hsa)

Disease: obsessive-compulsive disorder
An anxiety disorder that involves unwanted and repeated thoughts, feelings, ideas, sensations (obsessions), or behaviors that make them feel driven to do something (compulsions).
Identifier: DOID:10933
Synonyms: anancastic neurosis; anankastic personality; obsessive-compulsive disorders; obsessive-compulsive neuroses; obsessive-compulsive neurosis; OCD
Parent terms: is a anxiety disorder
